Organism: Rattus norvegicus
Source: Rat Genome Database disease ontology annotations
Evidence codes: ISO sequence orthology

Genes annotated directly (4):
- Col1a2 (collagen type I alpha 2 chain): ISO from ClinVar PMID:25741868
- Msto1 (misato mitochondrial distribution and morphology regulator 1): ISO from ClinVar PMID:25741868
- Pik3ca (phosphatidylinositol-4,5-bisphosphate 3-kinase, catalytic subunit alpha): ISO from ClinVar PMID:20569675
- Tph1 (tryptophan hydroxylase 1): ISO PMID:16495936

Disease: borderline personality disorder
A personality disorder that involves a prolonged disturbance of personality function characterized by depth and variability of moods.
Identifier: DOID:10930
Synonyms: Borderline Personality Disorders
Parent terms: is a personality disorder
